Organism: Homo sapiens
Source: Enrichr library Rummagene kinases
Set type: gene sets mined from supplementary tables of open-access papers
Resource: https://rummagene.com/

Genes (343):
R3HDM1, CALD1, PRRC2A, VANGL2, FUS, VIM, DDX18, ATP1A3, RPN1, ACTB, LARP1, PRDX4, KDM5B, SRSF10, CST3, EPHX1, HSPA1L, NUBPL, GDI2, SF3B3, MRPS27, SART1, HNRNPDL, ATL2, RBMX,
DMAC1, NHP2, FASTKD4, ZFYVE16, SLC66A1, NDUFV2, FARSA, RABEP1, EEF1B2, HNRNPCL1, USP9X, RBBP6, ZNF326, IDH3G, PSMB5, COPRS, PSMB6, CS, MLXIP, SNRPD2, COX5A, PFN1, MATR3, HNRNPA1L3, PRRC1,
MRPL49, HSPD1, WDR33, TRMT5, COX15, PAICS, SUPT6H, HNRNPCL4, KRT18, TSC22D2, PDHA1, KMT2A, HNRNPL, PCM1, KPNA3, HCFC1, APEH, MRPS2, FAM162B, HNRNPC, YTHDF2, TAB1, RPP40, TPI1, RPS21,
ZIC5, HNRNPK, GADD45GIP1, MACROH2A1, ZFR, ZC3H4, APBB1, ATP5F1C, SRRM2, MALSU1, RCN2, HSPA8, LRRC47, SERBP1, ARPC4, GRIPAP1, PDCD5, HDLBP, EIF3B, PSMD8, KRT8, SEC16A, TYSND1, RBM3, TPR,
STRIP1, SNRPA1, GFM1, ARHGDIA, SFPQ, MSN, SEPTIN9, PKD2L1, SAMM50, YBX1, ILF3, EEF2, EIF4G1, NDUFAF3, SYF2, SNX6, XPO1, HNRNPH1, EPPK1, EIF4G2, ACAD10, NIPSNAP1, ATIC, CZIB, ACIN1,
ACOX1, JPT2, HDDC3, PGRMC1, CARHSP1, PTBP1, FLNA, SCO2, SENP3, ATXN2, LMNA, MESD, RPL28, PSMB7, ZKSCAN8, SIN3A, DDX5, MAZ, HNRNPAB, CPT2, GOLGB1, RCOR1, ATP5F1B, SHMT1, THRAP3,
TOX4, TWF1, IARS2, NME1, EWSR1, PPP1R9B, HSP90AA1, TRA2B, PNKD, MRPS30, EEF1D, ZYX, PMPCB, EIF4A3, ATF1, PTBP3, COX5B, NUCKS1, MCM4, TAF15, SLC39A7, HNRNPD, EIF4A1, KRT9, HSP90AB1,
ACTBL2, NPM1, ZBTB8A, RPL19, HNRNPU, XRCC5, PKM, HNRNPA3, SLC30A9, CLSPN, CCDC167, RBFOX2, NOP56, CLN6, STMN1, VDAC1, NUCLEOLIN, NDUFAF7, NIPBL, RRP1B, COX6A1, ZC3H14, PTGES2, DDX17, CDV3,
PRP4K, TUBB4A, PUF60, RABL6, MTPAP, MRPS28, AKAP8L, CNN3, BOLA3, MCM7, HMGN3, FAF1, VAPA, TTC4, KHSRP, EIF5AL1, TUBB, NT5M, MAGED2, HNRNPA2B1, MDC1, RBX1, PGAM5, ROCK2, CLTB,
ALDH18A1, HSP90AA4P, TMED8, HMGCL, MIF, GOLGA2, PPA2, PQBP1, FIP1L1, NIPA1, PPM1F, CLTA, EIF5A, RAN, PTMA, BUB1B, RBM25, ERO1A, ALDOA, EIF4H, H1-4, ATP5IF1, PTCD1, HNRNPA1, MECR,
MYH9, DDX31, UBA1, CSTF2, NDUFS7, POLR1G, SRSF3, GCDH, TNFRSF10D, HNRNPA1L2, CTTN, ANKFY1, RANBP1, SRSF5, SETD2, SHMT2, SART3, SRSF9, NLRX1, POMT2, RPAP1, USP39, RPL27A, SCAF11, DAXX,
POU2F1, DYNC1H1, MCEE, ATAD2, ITPR3, RSL1D1, MRPL4, CKB, SP3, CFAP36, USP19, HNRNPH3, TNFRSF10C, TNFRSF10B, ARPIN, PEG10, KDM2A, TUBA1A, GOLGA3, SLC9A7, DIP2B, ARHGEF16, HMG20A, PGRMC2, EARS2,
GNAI2, MIMS1, SEPTIN6, XRCC1, RALY, SF3B2, TNFRSF10A, AK2, TRIM28, CRYZ, RBBP7, PAWR, HNRNPA0, SNRNP200, NUP107, PTBP2, TIMMDC1, OAT, HNRNPCL2, HSP90AB3P, POLG, TXLNG, FASN, KMT2B, RPS20,
ESD, HNRNPR, CREB1, HOOK2, SLC2A13, PSMD4, EIF4B, VARS2, CCT6A, TMEM65, PNN, SNRPB, BTAF1, ENO1, SPTBN1, FUBP1, NACA, TUBB4B

Gene set: PMC8501228-mmc2.xlsx-Table S2 neo-N-termini HEK-293-Unnamed 3 EPHA3
Study: PMC8501228
